Organism: Homo sapiens
Source: Enrichr library DepMap CRISPR GeneDependency CellLines 2023
Set type: genes whose CRISPR knockout reduces the fitness of a cancer cell line
Resource: https://depmap.org/

Genes (304):
AARD, AGAP2, AKIRIN1, ALG10B, ALX3, ANKRA2, ANKRD11, AP1M1, AQP7, ARF1, ARID2, ARL4D, ARMC5, ARPC2, ARTN, ASCC3, ATAD2, ATP5MC1, ATXN10, BAP1, BCAP31, BCAS3, BET1, BLTP2, BRAP,
BRAT1, BRK1, BSN, C18ORF21, C1orf122, C1QTNF4, C2orf68, CBFB, CBLL1, CCDC12, CCDC43, CCDC93, CCND3, CD2BP2, CDH11, CDK5RAP3, CDK6, CDS2, CENPV, CEPT1, CHCHD3, CHD8, CHRM4, CHTF8, CITED4,
CKS2, CLUH, CNEP1R1, CNIH4, CNPY2, CNTNAP3, COG4, COG6, COX8A, CSDE1, CTNNB1, DDB2, DEFB129, DHX35, DNAJB12, DNAJB6, DOLPP1, DPH2, DPM3, DRG2, DUXA, EDC4, EGR2, EIF3K, EIF4E2,
EIF5AL1, ENDOG, ENO1, EPC2, EPOP, EXOC4, F2, FAAP100, FAM222B, FAM50A, FBXW10B, FERMT2, FNDC3B, FOXO3, GET1, GMNN, GNA13, GOLGA6B, GOLGA8N, GOLGA8R, GPATCH1, GPX8, H2AC8, H3C11, HEXIM1,
HNRNPA1, HNRNPUL2, HSD17B12, HUS1, ICE2, IMMT, IMPDH1, INHBE, INTS10, INTS14, INTS15, IRS2, ISM2, ITGB5, JMJD6, JUNB, KBTBD4, KCNC4, KCNK7, KDM8, KDSR, KIAA1549, KIF27, KLF16, KMT2A,
KNTC1, KPNA2, KRTAP4-3, LAMTOR4, LENG8, LRRC75A, LSM12, LTB4R, LUC7L2, MAEA, MANF, MARCHF5, MDK, MDM2, MEAF6, MED19, METTL17, MIMS1, MLX, MPRIP, MRPL11, MT2A, MYBL2, MYBPC3, NCKAP1,
NDUFA13, NFKBIE, NFRKB, NKAPD1, NR2C2AP, NUDT16L1, OGA, OR1E2, OST4, PAK2, PC, PDCD5, PDCL, PDGFRA, PDGFRB, PDS5A, PI4KB, PIGC, PIGH, PIGL, PIK3CB, PIK3R4, PITRM1, PKN2, PLD6,
PLEKHM1, PNISR, PNKP, PPM1E, PPP1R35, PPP4R3A, PPP6C, PRDM10, PRDX2, PRKRIP1, PROCA1, PSMG1, PSRC1, PSTK, PTBP1, PTTG1, RAB1A, RAB7A, RAB8A, RAD51B, RANBP1, RASA4, RBM10, RBSN, RELA,
RER1, REV1, RHOA, RICTOR, RILP, RMND5A, RNF168, RNH1, RPRD1B, RRAGA, RRAGC, RSAD1, RTTN, RUNX2, SAMD4B, SAR1A, SCG5, SCYL1, SEC23IP, SEC62, SETD1B, SETD2, SETD5, SIGLEC11, SINHCAF,
SLC25A28, SLC25A38, SLC39A13, SLC6A8, SMG8, SNAP29, SNRNP48, SPAG5, SPATS1, SPTSSA, SRRM2, SSX5, STN1, STRIP1, STT3A, STX4, STXBP3, SUFU, SURF4, SUZ12, SVBP, TACC3, TADA2A, TAF1D, TAFAZZIN,
TBC1D28, TBL1XR1, TCERG1, TEAD3, TEDC1, TEDC2, THOC6, TIPRL, TMEM41B, TMEM69, TNRC18, TP53BP2, TPM3, TRAM2, TRAPPC13, TRAPPC2L, TRIM28, TRPV2, TSC22D2, TSEN34, TTC19, TUBD1, TULP4, TXNRD1, UBA6,
UBE2H, UBE2O, UBE2S, UBE2V1, UFL1, UFM1, UNC50, USE1, VAT1, VEZF1, VPS29, VPS39, VPS4A, VPS54, VTI1B, WAC, WDR26, WDR48, WDR73, WWTR1, XRCC1, YAP1, ZC3H13, ZFP36L2, ZNF479,
ZNF658, ZNRD2, ZRANB2, ZSWIM7

Set: HS-Os-1
